# farnesylated protein binding (GO:0001918)

Organism: Mus musculus
Source: miEAA, GO Annotations indirect mature

microRNAs (2):
mmu-miR-3473d, mmu-miR-674-5p
